Organism: Homo sapiens
Source: Enrichr library CellMarker 2024
Set type: marker genes of a cell type
Resource: http://bio-bigdata.hrbmu.edu.cn/CellMarker/

Genes (68):
CD68, SOD2, CREG1, LGALS13, CCR7, CD80, FGL2, SELL, CD40, FCGR2A, CD19, TYROBP, KIT, MS4A1, PTPRC, CEBPA, MS4A4A, CXCR6, CSF3R, CNTN1, CD27, S100A12, MNDA, CD38, CD163,
KLRD1, FCN1, FCGR1A, LYZ, NCAM1, CD22, CLU, PSAP, IL6, LOC102723407, CCR2, S100A8, ENPP3, IL17RA, TNF, KLRC1, CD8A, PDCD1, S100A9, CD36, OAZ1, KLRB1, B3GAT1, CD4, CD86,
CST3, SDC1, PECAM1, KIR2DL2, FCGR3A, VCAN, CD14, C5AR1, IL1B, KLRC2, ITGA1, S100A6, ITGAM, CD274, IL6R, TNFRSF1B, CD2, CCL3

Gene list: Monocyte Peripheral Blood Human
